GO term: positive regulation of protein-pyridoxal-5-phosphate linkage
Species: Saccharomyces cerevisiae S288C
Database: Gene Ontology annotations
Description: Any process that activates or increases the frequency, rate or extent of protein-pyridoxal-5-phosphate linkage.
Identifier: GO:1904287
Synonyms: stimulation of protein-pyridoxal-5-phosphate linkage; up regulation of protein-pyridoxal-5-phosphate linkage; up-regulation of protein-pyridoxal-5-phosphate linkage; upregulation of protein-pyridoxal-5-phosphate linkage
Parent terms: is a positive regulation of protein modification process; is a regulation of protein-pyridoxal-5-phosphate linkage
Regulates: positively regulates protein-pyridoxal-5-phosphate linkage
Aspect: biological process
Evidence codes: IDA direct assay

Genes annotated directly (1):
- MCX1 (Mcx1p): involved in, IDA PMID:25957689; IDA (has input HEM1) PMID:25957689
